Gene set: EW-3
Species: Homo sapiens
Database: Harmonizome dataset GDSC Cell Line Gene Expression Profiles
Set type: cell line
Association: gene-cell line associations by differential expression of gene across cell lines
Measurement: gene expression by microarray

High expression (290):
NEUROD6, CDC37L1, FH, LONRF1, SYCP1, OTUD3, GPR21, EXOC6B, RCOR3, MN1, GSTM5, MTR, CEACAM21, GLG1, TBX5, AKAP7, POU3F2, RNF141, ZIM2, HOXD4, L1TD1, EPHA4, SRSF7, JCAD, NUP93,
PCDH8, GNA14, ADRA1D, MPI, IVNS1ABP, CHAT, ZC3H11A, NAV1, PEG3, ZNF124, CAMK1G, TNR, HOXC11, CTR9, PRPF39, PAX7, SORCS3, PENK, TRMT9B, ENPEP, TRPM4, CTTNBP2NL, RAVER2, LIFR, ASGR1,
TADA2A, DCHS2, ABI2, GPR63, PHKA2, RPL7A, DCAF13, NR0B1, PRND, DEDD, BCL11B, DLG4, HNRNPK, ZNF141, PCSK2, HNRNPDL, SIM2, MRPL24, AHCTF1, KCNAB3, NPY, POU3F1, TBX1, GFRA2, HOXA7,
FZD1, ANGEL2, AFF4, ASH1L, TAF5L, GPATCH4, LDHA, ZNF692, NRDC, CAPRIN1, RFPL1S, PDS5B, KBTBD2, CD99, CHD3, FCGRT, SIRT1, XIAP, RGL1, ATG16L1, KIRREL1, NPTXR, PLAG1, SARNP, CACNA1G,
LSAMP, RIF1, RDX, FABP2, ATP6V1B2, PPP2R2A, ANTXR1, FOXB1, DLG2, DDX31, ACTN2, GYG2, TAS2R10, ZCCHC4, BRINP2, ATIC, PTPN13, FRZB, RCAN3, WDR4, EIF3E, RBM34, PROX1, HAP1, ARPC5,
LRRC3, ASIC2, ST13, HOXB13, HOXD10, H2BC7, KRT36, AKT2, WASF1, KCNQ3, RPH3A, RCOR1, BRAF, CACNB2, ASMT, CROCC, FNBP4, PHF21A, TRIM32, MKLN1, SNAPC3, CDK13, ZNF236, TBX4, LYPD1,
DCAF4, NRN1, GPR137B, TOMM20, ZNF281, GSTM4, PCP4, NUP133, OLFM1, HOXD9, WRN, EFNB1, HOXD3, GAS1, MEIS1, USPL1, HNRNPH1, MDFI, USP21, SCG2, PRKCB, GNPAT, HERC4, CSRNP3, ADGRG2,
STARD13, GSTM2, GALNT4, CDC40, ABHD6, PAPPA, KIFAP3, PLXDC1, SECISBP2, SLC26A2, TG, NMI, LIN7B, CDH8, ZKSCAN8, DPYSL2, XPO7, SIRT4, EBF2, EPC1, NKX2-2, DOP1A, RPL35A, SNRPN, ALX3,
DAB1, CDK20, KIT, GSTM1, RPL6, CCK, ATP1A1, NF1, PRCP, TRA2A, CLSTN2, NKX6-1, KCNE5, NANOG, DPP6, DDR2, SPHAR, SPATA7, EIF4A2, KPNA5, RPL4, JAKMIP2, RAB4A, HEATR1, ACTG1,
MLLT10, NUDT11, NCAN, MAPK8, CRYZL1, CLCA1, HIPK1, CCL1, KDSR, GOLGA8A, CARF, EFNA3, PCDH11Y, FBXL4, SCD5, GSTCD, ID2, RPL23, ASTN1, TIAL1, CCND1, MFAP4, ARPP21, FAT4, RBM12B,
ERCC4, ALAS2, OR7A5, HMBOX1, SCAPER, MED23, URB2, CSRP1, HNRNPC, EPB41, GRIN2A, CD207, CCDC90B, ZNF32, LUC7L, MAGI1, ERG, STMN4, ZNF135, KIF26B, MBTD1, KDM4A, CLPS, ACVR2A, YEATS2,
IKZF5, PCF11, BNIP3, ECE2, SERPINB10, TSPYL2, NAA15, KCNQ1DN, SLC24A3, ZBTB44, KHDRBS3, PRRX1, ZFYVE9, PITX2, CALCB

Low expression (142):
PPIB ASL PITPNM1 GYG1 RPS27L IL1RN BCL2L10 CDK2AP2 RPH3AL LSR VPS13C CIB1 RNF19B REPIN1 HAND1 RPN2 DPM1 WDR41 MSRB1 APLP2 TGFBR2 PPFIBP2 WARS1 SULT1B1 SLC7A1
SLC2A6 CLDN17 XBP1 SNX1 TRIM36 TEX261 DYRK1B GDF15 NFKB1 OSTF1 MED8 IFI30 TYRO3 ANXA2P1 LANCL2 KCNE1 RAB8B PSME2 MFSD1 FSTL3 ACE2 SRPRB DHRS7 BHLHE40 OR2F2
RRAD SNCAIP PHACTR2 AVPI1 NIPAL2 CLTB LAMP1 WIPI1 ZC3H12A APH1B HAGH MAN1A1 AKT1 SYNGR2 KIR2DS1 ACSL5 OGFRL1 CASQ1 YWHAB ABCG2 DPM2 CDKN1A PRKCE DNAJB12 SCN4A
ALOX15B PGAP6 CDK3 GRIA4 PPP2R5A ANXA7 CX3CL1 AQP5 AP1B1 EHD4 CNDP2 ARFIP1 POU1F1 PTPRH CD82 IL10 MCRS1 PPP1CA MRM2 MED31 WIPI2 SLC61A1 DNMT3B ROM1 CUX1
MUC3B PCK2 WNT1 ORM1 MGAT1 FASTK FA2H FLG LRRC1 PYGB TNNI1 MYO1F LTBR SEC11A B4GALT4 HPS6 IL7 LGALS4 HSD17B10 PRKAR1A NR1H2 PPP1CB LEPROT MACROH2A1 ERAP1
PINK1 PPT1 PCDHGA11 SLC6A4 ABCA8 PLN ITGB5 TRIM21 PPM1H IQGAP1 TOX KEAP1 ARHGEF16 ZFP36L2 RCAN1 AP5Z1 WIF1
